Organism: Homo sapiens
Source: Enrichr library DisGeNET
Set type: genes associated with a disease
Resource: https://www.disgenet.org

Genes (36):
PIP SCN7A XG PHETA1 RAB5A INPP5A G6PD SLC22A6 PHETA2 AFP ARHGAP1 PLEK CLCN5 PTEN SLC22A8 ARSH INPP5E CTSD OCRL GRB2 ABCC4 SCRN2 ASPM ANXA2 PTBP2
CES1 NBAS SCRN1 NAGLU HOXD13 INPP5B ABCC2 PTBP1 APPL1 SESN2 MTM1

Set: Oculocerebrorenal Syndrome
